Set: BMS345541
Species: Homo sapiens
Database: KEA3, KinomeScan library
Content: kinases bound by a drug in KINOMEscan assays

Kinases bound (40):
- CLK3 (CDC like kinase 3)
- MK09
- MYLK4 (myosin light chain kinase family member 4)
- CSNK2A1 (casein kinase 2 alpha 1)
- DAPK1 (death associated protein kinase 1)
- KPCD3
- IKBKB (inhibitor of nuclear factor kappa B kinase subunit beta)
- RPS6KA1 (ribosomal protein S6 kinase A1)
- FLT3 (fms related receptor tyrosine kinase 3)
- PIK3CA (phosphatidylinositol-4,5-bisphosphate 3-kinase catalytic subunit alpha)
- PIK3C2G (phosphatidylinositol-4-phosphate 3-kinase catalytic subunit type 2 gamma)
- KIT (KIT proto-oncogene, receptor tyrosine kinase)
- ERK3
- HIPK3 (homeodomain interacting protein kinase 3)
- DYRK2 (dual specificity tyrosine phosphorylation regulated kinase 2)
- BMPR1B (bone morphogenetic protein receptor type 1B)
- MAPK7 (mitogen-activated protein kinase 7)
- CDK9 (cyclin dependent kinase 9)
- RPS6KA4 (ribosomal protein S6 kinase A4)
- HIPK4 (homeodomain interacting protein kinase 4)
- CSF1R (colony stimulating factor 1 receptor)
- RPS6KA6 (ribosomal protein S6 kinase A6)
- JAK1 (Janus kinase 1)
- KPCD1
- CDKL5 (cyclin dependent kinase like 5)
- CDK7 (cyclin dependent kinase 7)
- DYRK1A (dual specificity tyrosine phosphorylation regulated kinase 1A)
- CDK11A (cyclin dependent kinase 11A)
- COQ8B (coenzyme Q8B)
- EGFR (epidermal growth factor receptor)
- HIPK1 (homeodomain interacting protein kinase 1)
- STK36 (serine/threonine kinase 36)
- TYK2 (tyrosine kinase 2)
- CDK11B (cyclin dependent kinase 11B)
- EPHB6 (EPH receptor B6)
- MAP3K19 (mitogen-activated protein kinase kinase kinase 19)
- MAPK15 (mitogen-activated protein kinase 15)
- CDK13 (cyclin dependent kinase 13)
- PKNB
- CSNK1D (casein kinase 1 delta)
